# mitochondrial content decreased

Organism: Caenorhabditis elegans
Source: WormBase phenotype annotations

Animals exhibit decreases in the overall amount of mitochondria present in the animal, as determined by, for example, Mitotracker staining.

Genes whose perturbation gives this phenotype (5):
- phb-1 (Mitochondrial prohibitin complex protein 1): (RNAi) WBPaper00035277
- phb-2 (Mitochondrial prohibitin complex protein 2): (RNAi) WBPaper00035277
- gsr-1 (Glutathione reductase, mitochondrial): (allele) WBPaper00049591
- akt-1 (Serine/threonine-protein kinase akt-1): (allele) WBPaper00035277
- dve-1 (Homeobox protein dve-1): (allele) WBPaper00031084

Identifier: WBPhenotype:0002268
Parent terms: is a mitochondrial content variant
